cyclin A2-CDK2 complex
Mus musculus, Gene Ontology annotations

A protein complex consisting of cyclin A2 and cyclin-dependent kinase 2 (CDK2). Cyclins are characterized by periodicity in protein abundance throughout the cell cycle. Cyclin-dependent kinases represent a family of serine/threonine protein kinases that become active upon binding to a cyclin regulatory partner.

Identifier: GO:0097124
Parent terms: is a cyclin-dependent protein kinase holoenzyme complex
Aspect: cellular component
Evidence codes: IBA biological aspect of ancestor; IDA direct assay; IEA electronic annotation; ISO sequence orthology

Genes annotated directly (3):
- Ccna2 (cyclin A2): part of, IDA PMID:7739547; IBA; IEA; ISO
- Cdk2 (cyclin dependent kinase 2): part of, IDA PMID:7739547; IEA; ISO
- Ccna1 (cyclin A1): part of, IBA
